Organism: Mus musculus
Source: MSigDB 2026.2.Mm, GO molecular function

Members (29):
- Fig4 (FIG4 phosphoinositide 5-phosphatase)
- Inpp4a (inositol polyphosphate-4-phosphatase, type I)
- Inpp4b (inositol polyphosphate-4-phosphatase, type II)
- Inpp5b (inositol polyphosphate-5-phosphatase B)
- Inpp5d (inositol polyphosphate-5-phosphatase D)
- Inpp5e (inositol polyphosphate-5-phosphatase E)
- Inpp5f (inositol polyphosphate-5-phosphatase F)
- Inpp5j (inositol polyphosphate 5-phosphatase J)
- Inpp5k (inositol polyphosphate 5-phosphatase K)
- Inppl1 (inositol polyphosphate phosphatase-like 1)
- Mtm1 (X-linked myotubular myopathy gene 1)
- Mtmr1 (myotubularin related protein 1)
- Mtmr14 (myotubularin related protein 14)
- Mtmr2 (myotubularin related protein 2)
- Mtmr3 (myotubularin related protein 3)
- Mtmr4 (myotubularin related protein 4)
- Mtmr6 (myotubularin related protein 6)
- Mtmr7 (myotubularin related protein 7)
- Ocrl (OCRL, inositol polyphosphate-5-phosphatase)
- Pip4p1 (phosphatidylinositol-4,5-bisphosphate 4-phosphatase 1)
- Pip4p2 (phosphatidylinositol-4,5-bisphosphate 4-phosphatase 2)
- Plcd1 (phospholipase C, delta 1)
- Pten (phosphatase and tensin homolog)
- Ptpmt1 (protein tyrosine phosphatase, mitochondrial 1)
- Ptprq (protein tyrosine phosphatase receptor type Q)
- Sacm1l (SAC1 suppressor of actin mutations 1-like (yeast))
- Synj1 (synaptojanin 1)
- Synj2 (synaptojanin 2)
- Tpte (transmembrane phosphatase with tensin homology)

Set: GOMF_PHOSPHATIDYLINOSITOL_PHOSPHATE_PHOSPHATASE_ACTIVITY
phosphatidylinositol phosphate phosphatase activity
Exact source: GO:0052866
